# activin binding (GO:0048185)

Organism: Mus musculus
Source: miEAA, GO Annotations indirect mature

microRNAs (52):
- mmu-miR-15a-5p
- mmu-miR-541-5p
- mmu-miR-21a-5p
- mmu-miR-24-3p
- mmu-miR-425-5p
- mmu-miR-378a-3p
- mmu-miR-3095-3p
- mmu-miR-139-5p
- mmu-miR-466b-3p
- mmu-miR-501-5p
- mmu-miR-5098
- mmu-miR-29b-3p
- mmu-miR-324-3p
- mmu-miR-26a-5p
- mmu-miR-340-5p
- mmu-miR-466m-3p
- mmu-miR-122-5p
- mmu-miR-3968
- mmu-miR-503-5p
- mmu-miR-196b-5p
- mmu-miR-329-3p
- mmu-miR-466c-3p
- mmu-miR-342-3p
- mmu-miR-466p-3p
- mmu-miR-149-5p
- mmu-miR-1197-3p
- mmu-miR-181a-5p
- mmu-miR-140-5p
- mmu-miR-370-3p
- mmu-miR-301b-3p
- mmu-miR-98-5p
- mmu-miR-1b-5p
- mmu-miR-1199-5p
- mmu-miR-136-5p
- mmu-miR-210-3p
- mmu-miR-377-3p
- mmu-miR-19b-3p
- mmu-miR-297a-5p
- mmu-miR-145a-5p
- mmu-miR-466o-3p
- mmu-miR-667-3p
- mmu-miR-3065-5p
- mmu-miR-196a-5p
- mmu-miR-124-3p
- mmu-miR-7b-5p
- mmu-miR-9-5p
- mmu-miR-362-3p
- mmu-miR-877-3p
- mmu-miR-3069-3p
- mmu-miR-17-5p
- mmu-let-7b-5p
- mmu-miR-466i-3p
